GO term: positive regulation of chromatin organization
Species: Sus scrofa
Database: Gene Ontology annotations
Description: Any process that activates or increases the frequency, rate or extent of chromatin organization.
Identifier: GO:1905269
Synonyms: positive regulation of chromatin organisation; positive regulation of establishment or maintenance of chromatin architecture; up regulation of chromatin organisation; up regulation of chromatin organization; up regulation of establishment or maintenance of chromatin architecture; up-regulation of chromatin organisation
Parent terms: is a regulation of chromatin organization; is a positive regulation of chromosome organization
Regulates: positively regulates chromatin organization
Child terms with annotated genes: positive regulation of heterochromatin organization (1)
Aspect: biological process
Evidence codes: IEA electronic annotation

Genes annotated directly (1):
- TAL1 (TAL bHLH transcription factor 1, erythroid differentiation factor): involved in, IEA

Further genes annotated to more specific terms (1):
- CDK2 (cyclin dependent kinase 2)
